Organism: Homo sapiens
Source: Gene Ontology annotations
Aspect: cellular component
Evidence codes: IDA direct assay; IEA electronic annotation; ISS sequence or structural similarity; NAS non-traceable author statement

Genes annotated directly (10):
- DOP1A (DOP1 leucine zipper like protein A): located in, NAS PMID:31324769
- MON2 (MON2 regulator of endosome-to-Golgi trafficking): located in, NAS PMID:31324769
- PRKCD (protein kinase C delta): located in, IDA PMID:17303575
- RAP2A (RAP2A, member of RAS oncogene family): located in, IDA PMID:35293963
- RASEF (RAS and EF-hand domain containing): located in, IDA PMID:38901651; IEA
- RUFY3 (RUN and FYVE domain containing 3): located in, IDA PMID:35314674
- RUFY4 (RUN and FYVE domain containing 4): located in, IDA PMID:35314674
- SMPD1 (sphingomyelin phosphodiesterase 1): located in, IDA PMID:17303575
- TLR9 (toll like receptor 9): located in, ISS; IEA
- TPCN1 (two pore segment channel 1): located in, IDA PMID:24776928; IEA

Complexes and other annotated entities (1):
- DOP1A-MON2, golgi-endosome traffic complex: located in, NAS PMID:31324769

Further genes annotated to more specific terms (30):
ABCB6, AP2A1, AP2A2, AP2B1, AP2M1, AP2S1, ARSA, ASAH1, ATG16L1, CLTA, CLTC, CTSB, CTSK, CTSL, CTSS, GALC, GM2A, HEXA, LDLR, LGMN, PCSK9, PSAP, RNF167, SLC15A4, STING1,
TASL, TLR3, TLR7, TLR8, TPCN2

GO term: endolysosome
An transient hybrid organelle formed by fusion of a late endosome with a lysosome, and in which active degradation takes place.
Identifier: GO:0036019
Parent terms: is a lysosome; is a endosome
Child terms with annotated genes: endolysosome membrane (20); endolysosome lumen (10); endolysosomal intralumenal vesicle (2)
